GO term: uridine kinase activity
Species: Sus scrofa
Database: Gene Ontology annotations
Description: Catalysis of the reaction: ATP + uridine = ADP + UMP.
Identifier: GO:0004849
Synonyms: uridine phosphokinase activity
Parent terms: is a nucleoside kinase activity
Aspect: molecular function
Evidence codes: IBA biological aspect of ancestor; IEA electronic annotation

Genes annotated directly (3):
- UCK1 (uridine-cytidine kinase 1): enables, IEA; IBA
- UCK2 (uridine-cytidine kinase 2): enables, IEA; IBA
- UCKL1 (uridine-cytidine kinase 1 like 1): enables, IEA; IBA
